Transcription factor: MYT1 (myelin transcription factor 1)
Species: Homo sapiens
Database: ChEA3 tissue library, skin
Content: genes co-expressed with the factor in samples of this tissue

Co-expressed genes (300):
GPR6, RP11-93O17.1, GM2AP1, REXO1L8P, NKX2-2, SCGN, AF228730.13, AKAIN1, TMEM132E, CTD-3187F8.12, RCC2P3, POU4F3, VN1R34P, RCC2P5, INSM1, IGLCOR22-2, RP11-478B11.2, MTATP6P20, RP11-272P10.3, TRBV24OR9-2, GRAMD4P1, CD5L, RP11-49P4.7, NSG2, TRBV25OR9-2,
GEMIN8P3, DUSP5P2, TLX3, RXFP3, USH1C, SPIC, KRT20, KRTAP10-13P, RP11-112J1.3, TP73, HPCA, NEFM, TMEM74, FOXN4, DNTT, PCP4, RPL5P16, CDK5R2, LHX3, UNCX, XKR7, ENTPD8, C10orf120, RP11-667M19.5, MTCL3,
MTND3P10, TSNAX-DISC1, SYN2, NHLH1, GFI1, NEFL, ECEL1, GCNT1P2, LACTBL1, NRXN1, SEZ6, KCNH6, GUSBP8, CHGA, FMO8P, NTMT2, RP11-352B15.5, RP11-147B8.1, CTC-490E21.12, RP11-546B8.6, CBFA2T3, UBE2MP1, GBX1, RP11-463C8.4, ACTL6B,
CTD-2012B7.1, CARMIL2, ELAVL4, KCNC1, RP11-493E3.2, RP11-745I13.1, NLRP9P1, RIMBP2, KCNQ4, SLC6A3, GOLGA8UP, CTC-447K7.1, ATOH1, MYO15A, CTD-2015H6.2, CIMIP2C, SYT13, KAAG1, DISP3, AVIL, DCX, CICP5, TSSK1A, YBX2P1, ADAM11,
PAX2, ESRRG, GRIN3A, TAB3P1, RP11-289I10.2, TMEM179, PARP1, USH2A, DTX1, CELSR3, CHRNB2, SHISA8, IGSF21, GOLGA8H, C9orf50, ATP2B2, KIF19, SEZ6L, CACNG5, DMRTB1, CRYBA2, KIF5C, BRD9P2, CHCHD2P9, PPIAP31,
CACNA1B, CPLX1, MZT1P2, RCC2P6, KCNH2, RPS3AP2, BRSK2, CACNA2D2, SLIT1, MGAT3, HEPACAM2, IQSEC3, PRPH, BARHL1, CYCSP52, WBP1LP2, CTC-457E21.4, NEUROD6, GNAO1, GOLGA2P6, CLEC18C, RPSAP48, SBK1, AL021546.6, RP3-435K13.1,
UNC79, LGMNP1, PLPPR1, ADRA2B, AKR1C6P, GADD45G, ASCL1, KIRREL2, SOX4, CSH1, RADIL, PCDH11Y, CTAGE16P, ADRA2C, GFRA2, RP11-514O12.4, CBX2, RP5-875O13.7, CHST8, CNIH2, SCG3, GRIN1, CASKIN1, RP11-701H24.9, ISLR2,
B3GALT5, OR7E90P, RBBP4, GON4L, SMTNL2, MPP2, RP11-480O10.2, RP11-332G1.1, NUP210, DCANP1, ZSWIM5P1, PHF21B, AC016700.4, RP5-837I24.1, MLNR, DACH2, BSN, IGSF9B, SULT4A1, NPY, CELF3, NDUFV3, KSR2, KLHL12, ABCC8,
CHRNA3, RP11-216M21.8, RP11-575C1.1, UTS2R, RP4-669B10.6, HRH3, RP11-467H10.1, CADM1, AC011406.2, RP11-38O23.4, DIS3L2P1, UNC13A, NXPH1, CRYGD, MAPK8IP1, CALM1P2, TMEM178B, SPSB4, POLA1, WNK2, KLHL23, RPRM, PPM1E, FTH1P25, GALNT13,
C19orf38, APOOL, DUSP5P1, CKB, KCNJ4, GLT1D1, HES6, BPIFB6, KCNK13, ATP1A3, OR5K2, PLEKHG4B, CRHR1, RCOR2, PDE9A, RTN4RL2, RP11-214K3.5, GNG4, DPP10, DPPA4, DLGAP3, KIF1A, ANK1, MANEAL, ANKRD26P3,
NASP, VWDE, SLC4A1, PODXL2, ENHO, VDAC1P8, RHBDL3, ADCY1, SPPL2B, RP11-379K17.5, PFN1P1, MNX1, MFAP1P1, EFNB3, RIMKLA, RP11-451F20.1, RP11-511B7.1, EYA3, NONO, DACH1, EPHA7, SLAIN1, CDH23, ONECUT1, OGDHL,
RPL9P32, WNT8A, COL9A2, CRYBA1, KCNT1, ANKRD34B, P2RX2, CNTNAP5, RCVRN, PCMTD1P3, ACTG1P4, MSI1, HPCAL4, RP11-728L1.1, CCNL1, MAPK8IP2, RP11-384B12.3, RASGRF1, LRCH2, RP1-302G2.5, KIF26A, FOXJ1, RPA2, PHB1P13, ZSWIM5
